axon development (GO:0061564)
Danio rerio, FishEnrichr library GO Biological Process 2018

Set type: genes annotated to a Gene Ontology biological process

Genes (51):
- trip4 (thyroid hormone receptor interactor 4)
- slitrk5b (SLIT and NTRK-like family, member 5b)
- robo2 (roundabout, axon guidance receptor, homolog 2 (Drosophila))
- zgc:100846 (zgc:100846)
- rtn4a (reticulon 4a)
- rgs4 (regulator of G protein signaling 4)
- dagla (diacylglycerol lipase, alpha)
- olfm1a (olfactomedin 1a)
- uba1 (ubiquitin-like modifier activating enzyme 1)
- ptena (phosphatase and tensin homolog A)
- col6a4a (collagen, type VI, alpha 4a)
- cdh2 (cadherin 2, type 1, N-cadherin (neuronal))
- chodl (chondrolectin)
- gba2 (glucosylceramidase beta 2)
- LOC101882841
- myo5b (myosin VB)
- zfyve27 (zinc finger, FYVE domain containing 27)
- aldoaa (aldolase, fructose-bisphosphate A a)
- slit2 (slit homolog 2 (Drosophila))
- cntn2 (contactin 2)
- smn1 (survival of motor neuron 1, telomeric)
- optn (optineurin)
- mcamb (melanoma cell adhesion molecule b)
- plppr4a (phospholipid phosphatase related 4a)
- sema4d (sema domain, immunoglobulin domain (Ig), transmembrane domain (TM) and short cytoplasmic domain, (semaphorin) 4D)
- si:dkey-16p21
- map1sb (microtubule-associated protein 1Sb)
- plp1a (proteolipid protein 1a)
- tardbp
- kif22 (kinesin family member 22)
- ctnna2 (catenin alpha 2)
- exosc8 (exosome component 8)
- ppp1r12a (protein phosphatase 1, regulatory subunit 12A)
- si:ch211-255p10
- plp1b (proteolipid protein 1b)
- agrn (agrin)
- map1sa (microtubule-associated protein 1Sa)
- tncb (tenascin Cb)
- tardbpa (TAR DNA binding protein a)
- rtn4b (reticulon 4b)
- shtn1 (shootin 1)
- pnpla6 (patatin-like phospholipase domain containing 6)
- gap43 (growth associated protein 43)
- cdk5 (cyclin dependent kinase 5)
- exosc3 (exosome component 3)
- lgmn (legumain)
- prdm14 (PR domain containing 14)
- zfyve26 (zinc finger, FYVE domain containing 26)
- isl2a (ISL LIM homeobox 2a)
- srrm4 (serine/arginine repetitive matrix 4)
- sema3d (sema domain, immunoglobulin domain (Ig), short basic domain, secreted, (semaphorin) 3D)
